Memory Disorders
Mus musculus, miEAA, miRWalk Diseases mature

microRNAs (3):
mmu-miR-135a-5p mmu-miR-16-5p mmu-miR-20a-5p
